# endothelial tube lumen extension

Organism: Danio rerio
Source: ZFIN single-gene phenotypes, by affected structure or process
Aspect: biological process

Any endothelial tube morphogenesis process by which the tube is increased in length.

Genes whose perturbation gives this phenotype (1):
- sec14l8 (SEC14-like lipid binding 8): (decreased occurrence) s843Tg + MO2-sec14l8 ZDB-PUB-190410-5; (decreased occurrence) s843Tg + MO3-sec14l8 ZDB-PUB-190410-5; (decreased occurrence) sec14l8<tsu36cd/tsu36cd>; s843Tg ZDB-PUB-190410-5

Further genes annotated to more specific terms (1):
cdh5

Identifier: GO:0097498
Parent terms: is a endothelial tube morphogenesis
Child terms with annotated genes: endothelial tube lumen extension involved in blood vessel lumen ensheathment (1)
